MEF2C (myocyte enhancer factor 2C)
Homo sapiens, ChEA3 tissue library, endocrine glands

Content: genes co-expressed with the factor in samples of this tissue

Co-expressed genes (300):
PIK3R6, RP11-15B24.5, UBXN8, CMTM2, RP1-302G2.5, RP11-885B4.2, ABHD16A, SRP54-AS1, BP-2189O9.2, CALHM6, GRIP2, AC092835.2, ZNF518A, RP11-508N22.9, RRN3P2, ZNF22, IDI2, SMIM2, TUBA3D, DPYS, RP11-23J9.7, RNASE2, BMS1P4, C1QTNF3-AMACR, RP11-43F13.1,
SUGT1, ZNF337, ALG1L2, ADAD2, NKAPP1, PDXDC2P, CATSPERZ, IFITM4P, STAC3, RP11-262H14.11, ACSM5P1, PFN1P3, BMS1P7, KIZ, RP11-249L12.1, ADH1A, RP11-504P24.3, CAPN3, NUDT3, NKX6-2, FTCDNL1, CXorf49, CXorf49B, RP11-403I13.4, ADIPOQ,
COCH, MYLK4, IFNG, SYNM, ZNF512, SULT1A3, BOD1L2, ENPP7P1, DES, BP-2171C21.2, TRGV2, MRLN, RNY4P13, HSFY2, SUGT1P3, RPS21P4, C16orf82, CALML3, CDR1, RP11-382B18.5, TRBV27, CXorf51B, RPL23AP1, SPINK7, PPP1R2B,
RP11-206L10.8, RP11-84A14.6, RP5-937E21.8, NBPF5P, BMS1P21, PGA4, CCDC179, TRPC5OS, RP11-794P6.2, BMS1P3, UGT2B17, AC004381.8, RP5-905H7.10, ANKRD62P1, MRPL35P3, DDN, SCAMP1, DEFB109A, AL078584.1, ADAM7, AC096579.13, KIF28P, PPP1R2, POLR1HASP, MIPEPP3,
H3-4, MBL1P, RP11-104H15.12, CTD-2313N18.7, SLC25A24P1, RP11-303G3.6, KRT5, RP1-172N19.1, CTD-2547E10.6, SAA2-SAA4, CLDN34, SLC30A5, RP11-50E11.2, CDIPTOSP, HAPSTR1, MT1X, RP11-141C7.2, XXBAC-BPG32J3.20, PARGP1, RP11-322N21.2, RP11-343C2.7, DEFB109B, CD99P1, RP11-402G3.5, RP11-23J9.6,
TDH, ENPP7P4, RP11-495P10.10, RP11-402G3.3, RP11-1223D19.2, LMAN1L, TUBA3C, RP11-96L14.8, RP11-1223D19.1, XX-FW81066F1.2, ANTXRLP1, PGAM2, DEFB109D, PPP1R2P1, PRSS51, RNASE11, KCNJ10, PRB3, CH17-478G19.2, RP11-204M4.2, CFAP99, RP11-369J21.13, CTD-2285G11.1, TRGV3, TPTE2P5,
TEX21P, OR10R2, RPL23AP51, RP1-37E16.12, RP3-465N24.5, PFN1P4, UCHL3, TP53TG3, OFD1P6Y, AC009120.3, ANOS2P, RP11-815J4.6, OR10R3P, FAM236A, POLDIP2, PARP4P3, HCG27, LILRA3, SDHAP1, RP11-551L14.8, ZNF705A, GUCY2C, CLEC12B, ADGRG3, RPSAP41,
RP11-403F21.4, PPP1R2P2, ST7, MYH1, ENPP7P3, ZNF705EP, FUT4, ACOT6, RP11-55J15.2, ZBTB32, OR14A2, RP11-451G4.2, PGBD4P3, RP11-73B2.6, PRM2, RP11-903H12.5, PFN1P6, RP11-322E11.6, RP11-266K4.1, MCHR2, AC131097.4, AC010547.9, CCPG1, AC007875.2, RP11-645C24.4,
MGAM2, ADRB3, LY6L, RP11-407P15.1, RP11-236F9.2, RBBP4P2, RP11-368M16.7, ADAM5, RNF2P1, RP11-248C1.3, KCNN3, NBPF4, BBOF1, CTD-2134P3.2, ANKRD18DP, MED28P7, KLRA1P, TEX12, FGF10, ANTXRL, CYP4F25P, AC005779.2, TSSK1B, OR2C3, AC090958.5,
GREP1, ULK4P1, RP11-506K19.1, PFN1P8, AGAP5, PDZK1P1, LDC1P, H3P4, GLUD1P3, OR6E1P, INHCAP, KIAA0040, DEFB131A, CST13P, RP4-777O23.3, RP11-214K3.25, RPS4XP16, KCNIP2, IL21, AC098826.5, CH17-472G23.1, AL450992.6, TMED11P, RP11-213G2.1, HMGB1P35,
ACKR5, RP11-746M1.2, RP11-340E6.1, RP11-123K3.4, SPEM1, AP005242.1, MRPS31P4, FGF7, RP11-141C7.5, AC010980.2, PCBP2, STRIP1, RPSAP65, PLGLB2, GHRL, SSPN, MMP12, RP11-104G3.2, COX7BP2, TTC36, SMURF2P1, RP11-574E24.3, ACTN3, C1QTNF9, ATXN3L,
GS1-259H13.13, RP11-131M6.1, ANKRD20A17P, RP13-33H18.1, PRM1, RP11-119D9.4, LA16C-306E5.2, DNAJB8, RP11-77K12.5, GLUD1P2, RP11-702H23.2, AC108938.5, RP13-210D15.9, MYBPC1, TBC1D14, RP11-295P9.13, RP11-611O2.3, VPS11, OR2A1, ATE1OSP, ESRRAP2, C5orf67, TTC4P1, ZP3RP, GS1-600G8.4
